Organism: Homo sapiens
Source: ChEA3 tissue library, heart
Content: genes co-expressed with the factor in samples of this tissue

Co-expressed genes (300):
ZNF384 MAD2L1 TXNDC12 NKAIN1 KDM3B G3BP2 UGT3A2 GOLM1 EYA3 FAM117B GPR19 CHTF8 SEPTIN3 PPHLN1 SINHCAF CELSR3 PAICS MYBL2 RBM10 PARPBP RAD54L CEP72 KIF5C ORC1 CDC25A
HIC2 PHF21B RMI2 HAPLN4 VANGL2 INAVA ESPL1 KDM2B PHGDH SLC2A3 CCNB2 TTLL4 CDCA5 AUNIP NCAPH TIMELESS ZNF789 STON2 SALL2 SKA3 HASPIN CWF19L1 TRIM71 CDC25C HS3ST5
WDR24 PRIM1 GINS1 POLR3G TSPAN33 SRP19 DDX11 TXNL4B SMARCD1 RRM2 SLC7A3 DEPDC1B RNASEH1P1 LEF1 ZBTB39 RFWD3 SEPTIN7P2 NELL2 CTC-281F24.3 LAT SBK1 CDCA7 NEMP1 ST8SIA3 WHAMMP3
HMGB3 TMSB4XP4 SPAG5 ZNF93 CKS1B CCDC87 CIT TPT1P9 ACTG1P12 ELK1 HJURP B3GALT5 CDC6 RP11-248E9.7 RHCE PLK1 TREML1 AL353662.1 KIF4A CTD-2521M24.4 CERS1 ESRP1 PPIL6 LRRC4 NUP210
CDCA8 STOX1 LRRTM1 SEMA6A RAB25 SLC24A3 GTF2A2 FARSB CSNK2A2 H2AZ1 VMA12 GYG2 LOC102724560 FANCD2 SLC35B1 SV2A NETO1 EPHB2 ALX1 IRGQ MREG NLGN3 TDRP BMPER RCC2
FANCA SELENOV MCM10 MSI1 SACK1H UNG JSRP1 LPAR2 NCCRP1 KLF3 STK10 RAB38 SKA1 FOXM1 LRRN1 EPHX3 KDM1A LYPD6 ZFHX2 DDIAS CCNF RP11-567G24.1 PASK GINS2 BUB1B
NUTM1 NUCLEOLIN CHEK1 CD24 CSRP2 ZNF695 LIN28A FBL GIN1 NRP2 ZNF608 SPMIP5 PIAS1 PROKR1 MAP3K9 AFF2 CTTNBP2 MPPE1 PKMYT1 SMARCA4 MCM6 IGLON5 CACNG4 SRSF2 CENPH
ZMYM3 DLEU7 MASTL FBXO5 VKORC1L1 CENPV RNF169 STIL EXOC4 TMEM209 RFC3 FOXH1 ZC4H2 CLDN6 CGN ALDH7A1 SALL3 FOLR1 LMNB1 C1orf226 RP11-615I2.3 DTL BEND3 GABRQ EIF4E
RNASEH2A TCF3 NUDT10 SYT10 POLE DDI2 TMEFF1 CFAP69 CDC20 RFC5 C16orf96 PRR36 EFNA4 SAP130 UBE2C TRAIP EXO1 CSE1L SALL4 PSAT1 RSPO4 SULT4A1 EZH2 SALL1 RAD51AP1
GGT3P NPC1 DNM3 MEX3A RGP1 CHEK2 GPC2 WFDC2 RP11-175P13.3 CBLN2 PRR5-ARHGAP8 PSPC1 FOXA3 SRSF7 KIF2C RP11-501C14.7 ELOVL6 PRSS8 HROB JPH3 PLPPR3 CCNB1 KDM6A PIANP P3H2
CCNJ CDCA3 SLC4A8 DLGAP5 PHC1P1 PDCD2L CECR2 RND2 PTMA MIS18A TGIF2 DNMT1 GTSE1 SLC10A3 BCL9 NPM1 LAMA1 SLC6A2 CDCA4 KPNA2 RANGAP1 TAC3 CDC45 GTF3C2 CLDN3
KDF1 NR6A1 SDK2 GDAP1L1 GPR143 PBX4 ZNF574 PNN CACNA1F FGFR3 PROM1 RPS3AP34 TMEM88 MINAR1 AUTS2 KCNQ2 PSRC1 MALSU1 ZNF383 ARHGAP19 INA PLPPR5 AMER3 NIPSNAP1 DNAJB14

Transcription factor: ARID3B (AT-rich interaction domain 3B)
